GO term: cytoplasmic vesicle lumen
Species: Rattus norvegicus
Database: Gene Ontology annotations
Description: The volume enclosed by a cytoplasmic vesicle.
Identifier: GO:0060205
Parent terms: is a vesicle lumen; is a intracellular organelle lumen; part of cytoplasmic vesicle
Child terms with annotated genes: synaptic vesicle lumen (1); secretory granule lumen (18)
Aspect: cellular component
Evidence codes: EXP inferred from experiment; IEA electronic annotation; ISO sequence orthology; ISS sequence or structural similarity

Genes annotated directly (4):
- Lcn2 (lipocalin 2): located in, ISS; IEA; ISO
- Ada (adenosine deaminase): located in, EXP PMID:19900420; IEA
- Faslg (Fas ligand): located in, IEA
- Serpini1 (serpin family I member 1): located in, ISS; ISO

Further genes annotated to more specific terms (17):
Adcyap1 Cck Crh Dbh Ghrl Grp Hcrt Igf1 Pcsk1 Pcsk2 Pdyn Penk Prss57 Prtn3 Spata31 Vps13a Zp3r
